GOLGA6L1 (Homo sapiens): relations recorded in curated interaction databases

GOLGA6L1 interacts with MECOM (BioGRID) [PMID 23858473].